# achromatopsia 7

Organism: Homo sapiens
Source: GenCC gene-disease validity submissions

Genes (1):
- ATF6 (activating transcription factor 6): strong (autosomal recessive, Labcorp Genetics (formerly Invitae)) PMID:26029869 PMID:26063662; definitive (autosomal recessive, G2P) PMID:26029869 PMID:26063662; strong (autosomal recessive, PanelApp Australia) PMID:26029869 PMID:26063662

Identifier: MONDO:0014677
